Organism: Homo sapiens
Source: ChEA3 tissue library, circulatory
Content: genes co-expressed with the factor in samples of this tissue

Co-expressed genes (300):
ZNF529, RP11-455G16.1, ZNF546, CCDC30, GPR155, SCAND2P, THAP6, ZNF780A, ASPA, C4BPB, CTD-2554C21.2, C12orf76, CTCFL, ADCY2, TMEM116, AL023806.1, ACSBG1, ZNF844, TBC1D32, RP5-1063M23.3, GLB1L3, MUC20, PTBP2, RP11-307A17.2, ZNF788P,
EFCAB6, CTD-2311M21.2, PTGR2, CDKL5, TCEANC2, AGO3, MAGI2, ZNF445, RGMA, LYRM7, ZNF814, KCNV1, FAM227A, ADH4, KIAA0825, SSBP2, ZNF626, OLA1P3, ZNF562, TMEM67, SLC27A5, IYD, POC1B, ZNF670-ZNF695, ZNF264,
SPATA6L, TAS2R30, PDE6A, ZNF383, CCDC125, RP11-646I6.3, GK5, ZNF548, ZNF429, ZNF506, RP11-453N18.1, MTO1, CAPS2, PCDHA4, GALR1, LHFPL5, ZNF891, ZNF774, GADL1, PDXDC2P, KLRD1, ZNF382, BRWD1, AP3B2, CFL1P1,
ZNF347, DYNAP, ZNF154, ZNF431, ZDHHC15, PPP5D1P, SLC35A3, TRAPPC3L, RP11-226E21.4, IGFL4, CYB5R5, ZNF37A, TTC34, INO80D, SHPRH, AKR1B15, ARIH1, AC008072.1, ZNF470, GABPB2, PPM1A, OPRM1, SAR1B, CCDC171, TMEM236,
ZNF440, ASB3, FGF13, KANSL1L, TTC39B, LCLAT1, ZNF224, POLK, ZNF765, ERVW-1, STK3, GTF2IP7, AP4S1, ZBTB25, FAM47E, DDHD1, STK33, RP11-484L7.2, WFDC1, UNC80, GGNBP1, ZNF37BP, TMC2, NPAP1, INPP5B,
RGR, TRMT9B, KATNAL2, NF1, INTS6, ZNF568, EYS, CA5B, ZNF141, TBL1XR1, MCF2L2, PLEKHA5, SERPINA10, ACSM2A, ALG11, HELB, SMAD2, KIR3DX1, TIGD1, WHAMMP3, EFCAB5, ZNF621, PATE4, RP11-9J18.1, EPPIN,
NXNL2, CYB5R4, PIK3C3, ZNF555, MBD5, RP11-386I23.1, CHP2, MTRFR, ZNF493, ZNF439, ZBTB20, LECT2, ZNF611, ANKRD20A19P, CSMD3, ZNF8, PFN1P2, FBXO24, EFCAB13, DPY19L2P2, B4GALNT2, KIAA2012, ZNF791, S100PBP, SRGAP3,
SLC71A3P, MKLN1, RDH16, ATXN3, POU5F2, BMS1P1, SLC14A2, MYSM1, PATL2, HLA-L, RP11-504P24.3, PTEN, DELEC1, PRDM7, ZNF44, PIAS2, KRABD5, ZNF793, RP11-33B1.1, ADGRF1, INSYN2A, N4BP2L2, CFAP69, TIMM23B, C4orf36,
NAPB, ALG10B, ZBTB37, ZNF566, PRDM5, ZNF780B, ANXA13, MYO9A, FBXL4, PHC3, AC024560.3, UBN2, GPATCH2L, DLEU1, TMEM229B, VNN3P, RBM12B, HLA-DQA1, SULT1C5P, TEX9, SLC35E3, HAPSTR1, LRRTM2, FBXL20, B3GAT1,
SAG, ZNF233, MINDY2, TPH2, OMG, ZNF587, ZNF91, ZNF283, TPTEP1, ABHD12B, QTMAN, GOLGA2P5, CD38, WTIP, FAM151B, ATP10B, MGAT4C, ARID2, DMAC2L, SUZ12P1, CLLU1, ZC3H11D, PUS7L, CATSPER2, CLN5,
CCDC122, HACE1, SFXN2, WNT2B, CARF, SHC4, ADGB, USF3, ASCC1, ZNF471, PGBD2, POLR1HASP, CCDC148, ZNF680, MTX3, ZNF808, C5AR2, STARD9, TET1, MDM4, RAB21, FAM221A, ARHGAP5, FTO, CROCCP3,
CD180, UBE3D, RP11-153M7.3, CECR7, SNX13, RPS4XP5, EFHC1, SCART1, ST8SIA5, XKR4, APOL4, ODF2L, SLC25A16, GREB1, SLC13A4, CCDC66, PTAR1, SAMD8, SNX29P2, COL28A1, KDM4C, RORA, KCNJ13, AP002962.1, ZFP14

Transcription factor: ZNF667 (zinc finger protein 667)
